GO term: protein palmitoylation
Species: Saccharomyces cerevisiae S288C
Database: Gene Ontology annotations
Description: The covalent attachment of a palmitoyl group to a protein.
Identifier: GO:0018345
Synonyms: protein amino acid palmitoylation
Parent terms: is a protein lipidation; is a protein acylation
Aspect: biological process
Evidence codes: IDA direct assay; IMP mutant phenotype; ISS sequence or structural similarity

Genes annotated directly (8):
- AKR1 (palmitoyltransferase AKR1): involved in, IDA PMID:12370247; IDA PMID:16227572; IMP PMID:16227572; IMP PMID:16751107
- AKR2 (putative palmitoyltransferase AKR2): involved in, ISS PMID:16647879
- ERF2 (palmitoyltransferase ERF2): involved in, IMP PMID:10490616; IDA PMID:12193598; IMP PMID:16751107
- PFA3 (palmitoyltransferase PFA3): involved in, IDA PMID:16186255
- PFA4 (palmitoyltransferase PFA4): involved in, IMP PMID:16751107; IMP PMID:16818716
- PFA5 (palmitoyltransferase PFA5): involved in, IDA PMID:16186255
- SHR5 (Shr5p): involved in, IDA PMID:12193598; IMP PMID:16751107
- SWF1 (palmitoyltransferase SWF1): involved in, IMP (has input SYN8) PMID:15973437; IMP (has input SNC1) PMID:15973437; IMP (has input TLG1) PMID:15973437; IMP PMID:16751107
